# RIDDLE syndrome

Organism: Homo sapiens
Source: PTMsigDB
Category: disease-associated sites curated by PhosphoSitePlus

Proteins with sites that go up (4):
- TP53BP1 (tumor protein p53 binding protein 1): S1778 up; PMID 17940005
- ATM (ATM serine/threonine kinase): S1981 up; PMID 17940005
- NBN (nibrin): S343 up; PMID 17940005
- SMC1A (structural maintenance of chromosomes 1A): S966 up; PMID 17940005

Proteins with sites that go down (1):
- CHEK1 (checkpoint kinase 1): S345 down; PMID 17940005
